ph-p (polyhomeotic proximal)
Drosophila melanogaster, ChIP-Atlas target genes

Method: ChIP-seq peaks within 1 kb of the transcription start site, averaged over public experiments; at most 1,000 genes are listed

Genes ranked by mean peak score (1000):
ORY, cad, Vsx1, lbe, oc, Dfd, cnc, unc-4, unc-5, CG13917, shot, Vsx2, CG11629, C15, eyg, abd-A, Glyp, CG4259, grn, srp, tio, ap, exex, caup, vg,
yuri, otp, Jupiter, GstE12, opa, cpo, Ptx1, tal-AA, tal-3A, tal-2A, tal-1A, Ten-m, ems, sob, tup, sc, CG1146, RpL7-like, JhI-21, CG34164, CG10492, lab, dnc, CG3939, comm,
Best1, toy, Trf2, bun, Eip74EF, ftz-f1, dome, Ubqn, D, Sox21b, lbl, pnr, apt, Naprt, CG13506, elB, MYPT-75D, HDAC6, CG9114, Ten-a, trh, H15, inv, wg, gsb,
Cad96Ca, CG13654, Rac2, btd, mura, RnpS1, Nost, Reg-5, CG31522, dnr1, Pde8, Gsc, slp1, CG17544, IP3K1, tai, Dscam1, CG31559, CG3961, ps, tutl, mid, CG12730, Dr, aralar1,
Dll, Tom, Cad86C, TER94, Der-1, jbug, B-H1, para, Ntan1, Cnx14D, Hsp70Ba, CG1806, ey, tkv, Glut4EF, pdm3, sty, danr, a, CG9932, noc, Con, omd, flfl, Optix,
Doc2, Lim1, fz, 18w, rib, Doc1, btsz, dan, tey, al, unpg, psq, CG4496, CG43051, Doc3, Cyt-c-d, CG31808, glob1, SoxN, Ziz, L, bbg, Spn42Da, bi, ktub,
mspo, gsb-n, CG14830, mor, Hel89B, Awh, Rho1, Sod3, ck, kn, CG42673, tsh, Eip78C, geko, olf413, FER, Bcat, Tret1-1, B-H2, Hr3, CG46321, bark, Btk, E5, CG30089,
CG12290, retn, Atg1, CG11883, en, CG7884, Snoo, CG7231, D19B, CG43293, Scr, OdsH, disco, osa, Traf4, shn, dpr16, Mob2, scyl, CG12708, smid, SMSr, hppy, stv, gem,
CG46319, CG11085, zfh1, rpr, CG4267, CG34398, Mrp4, msi, HGTX, Ppcs, mtTFB1, Ccdc56, CG9171, CG11658, ato, wrd, Eip63E, rau, dve, mthl5, MFS10, Skel, Adk3, Toll-7, Myc,
Shrm, cu, CG8160, nero, CG1910, CG5953, eIF1A, Vps39, Sp1, Lpin, Tsp96F, SppL, caps, Sfp26Ad, Gpdh1, CG11145, svp, l(2)03659, CG13954, Sfxn1-3, CG5151, Mpcp2, CG43246, CG32532, nub,
mlt, zormin, Nadk1a, trbl, Atxn7, Hr39, CG31626, mtd, CrebA, Cdc14, Glut1, Pdp1, so, Ssdp, CG7985, peb, heix, CG17328, wit, ush, Gdap2, odd, dar1, shep, hng3,
ara, pk, CG12828, CG18507, cic, Pdk1, scb, wcy, CG4949, InR, sca, mrt, esg, GstS1, dikar, ctrip, vvl, rdx, par-1, mei-W68, sd, PGRP-LE, CG31121, CG11069, Syn,
CG12814, tara, CG6287, zfh2, CG43366, bab2, Fmr1, nebu, E23, mam, Pp2B-14D, ro, T48, blot, dac, CG33679, Fatp3, sr, scro, wnd, Poxm, fray, CG9095, Chc, Dgk,
Elp6, Dic1, Dys, spri, pum, for, bs, Tsp42Ef, mts, Rack1, Mettl3, KrT95D, disco-r, CG14450, CG11367, ttk, smp-30, jvl, ome, Src42A, CG13476, Thor, CG10936, sens-2, Men,
Rfx, Grip, rtv, Dlic, magu, mub, CG6006, rhea, mab-21, lola, CG31038, Rgl, CG17786, Rab35, Pka-R2, CG12128, bsf, Ntf-2r, CG7694, RhoL, raskol, fng, Abd-B, melt, hth,
CG8173, 14-3-3zeta, Gp150, Su(z)2, CG13252, Sema1a, Msp300, CG13907, AdamTS-A, nrv1, C1GalTA, CG5910, mol, rn, knrl, Rtnl1, salm, Gdh, skd, Hnf4, Hdc, tacc, pb, pdm2, Pif1B,
Pif1A, fkh, jim, Irk1, CG46310, Nplp1, mld, ds, sm, Hers, CG10660, CG6424, CG46315, CG13891, CG14223, mib1, sbb, aux, CG31516, mas, Poxn, Plp, Or71a, numb, CG13300,
CG3097, larp, Uba1, rgn, Indy, tapas, CASK, NFAT, CG46388, corto, l(3)neo38, ss, zpg, Rexo5, sgg, pnt, trol, fz4, CG10365, eya, Galphao, CG12895, Tlk, CG14502, CG14253,
Myd88, cher, chinmo, Lac, CG33453, CG2765, yki, Gpat4, Tep3, Tep2, crb, M7BP, sesB, Rala, CG3164, erm, Lmpt, mirr, Dsp1, CG9921, fd96Cb, CG32645, RapGAP1, Cph, siz,
Vha16-1, sqd, Fhos, dock, CG3862, Hsp110, Mbs, bap, CG6656, ec, E(spl)m7-HLH, drm, mwh, LysB, Hr4, trn, fj, Cdep, mgl, fus, klu, jar, Sf3a1, Irc, sns,
Kank, TfAP-2, RanBPM, Larp4B, Eip93F, Ptp10D, Tollo, SNF4Agamma, eIF4E1, CG42340, CG3918, CG1142, Rbp9, neur, LRR, Parg, Mnt, CG42788, orion, CG31140, Svil, sima, l(1)G0469, Prp16, Pcif1,
UbcE2H, CG14257, CG42748, lace, Akap200, Gyg, CG8034, salr, CG18577, Zasp52, Gadd45, gro, GstD1, coro, bnl, ckn, Lmx1a, Ptp99A, whd, comm2, sqz, CG4467, wun, in, Toll-9,
Pkn, Rbfox1, Moca-cyp, Gfat2, Ugt302C1, jing, beat-Ia, Adss, CG8230, Chpf, Pvf1, CG46398, CG1998, wor, lawc, sas, Ufd1, NaPi-III, PKD, tmod, Blimp-1, Alh, CG42747, AhcyL2, by,
aop, emc, pico, Nup205, tfc, CrebB, Ip6k, mRpL13, CG10602, Vha68-2, rt, CG10211, Sema5c, Sar1, Mtl, CG5611, CG12768, foxo, CG31869, MFS3, Hsp70Bbb, FASN1, CG11034, CG32369, vnd,
arm, CG31145, alpha-Est10, Gycalpha99B, CG7582, CG32813, CG6073, CG34130, Pdk, Hsp70Bc, blo, put, CG18766, Bx, Eip75B, Vha55, Snx3, mei-P26, capu, miple2, Rabex-5, Orai, CG17834, trx, rost,
dpr18, CG12395, chrb, CG42674, kay, ckd, CG31523, Inx3, Set2, THADA, CG3638, Sesn, CG46429, bchs, CG31279, Fntb, FBXO11, zf30C, grnd, CG10283, unk, RpS28a, Mgat2, Axn, Tmhs,
Pgk, Bacc, Aprt, grp, Psc, CG46339, Moe, dlg1, REPTOR, CG5973, CG43341, Iyd, CG46439, CG33947, gcm2, Sema2b, vib, Spn27A, CG34310, CG7841, gcm, Socs36E, CG17681, mbl, mnb,
prd, dlt, alpha-Spec, Cdc37, Fbxl7, CHES-1-like, Oatp74D, CG6333, Smox, dally, Top1, Ser, Gpo1, brk, CG1090, Fen1, Dek, MP1, CG3842, ptc, nw, byn, mRpS26, CG13698, mago,
Tmtc3, Chsy, smg, CG5087, dsx, ham, lz, c11.1, CG4733, Rx, l(3)psg2, CG3548, ATPsynF, PH4alphaEFB, Gyc76C, CG42637, cora, qsm, Rab11, moody, Hip14, Ddr, PolD1, Inx2, tbrd-3,
eIF3l, Nrx-IV, elav, Sox14, fd96Ca, CG43658, Best2, egr, nsl1, c(3)G, Rtca, CG4199, Acyp2, Sox102F, lilli, NTPase, Syx13, Tet, AGO1, Hmx, tei, AcCoAS, mys, fs(1)h, fd59A,
RpL23A, Ets98B, Gli, Myo10A, Mef2, stwl, CG46385, CG3919, CG34347, dbr, CG8420, raw, CG32486, RpL18A, MESR4, soti, Hph, kibra, RhoGEF64C, CG31974, CG11454, CG12581, bip1, CG11151, Treh,
CG5674, galectin, CG5001, GEFmeso, CG42697, Spn43Aa, PAN3, CG7896, wech, bves, Stt3A, CG34376, CG34288, edl, hbn, twi, px, pic, CG7966, HmgD, Galphai, PolE1, ogre, Gmppb, lbm,
Rpp20, COX6B, CG33932, CG18809, CG45079, Hr51, Tdg, Pur-alpha, CG33120, CG17321, CG6299, hh, pros, Kr, dx, Ubx, RpL7A, Or88a, CG12402, Gdi, Tm1, mip40, Tab2, mRpL53, Nek2,
CG33155, rols, p, nahoda, CG8036, nyo, Samuel, lig, CG32795, rdgA, Dronc, CG6685, CG43255, Rubicon, kek1, CG43711, tud, Phs, CstF64, CG31224, cindr, kdn, CG45218, CG12964, ATP8A,
fz2, Gbeta13F, vri, Tg, Glyat, Tsp42Ee, Tsp42Ed, CG1907, wdp, CG6163, dnt, NKAIN, pst, Sec63, D19A, CG7386, croc, Np, LanB2, milt, Dad, fog, Trp1, Drgx, Tpst,
CG46311, trbd, dmt, alpha-Man-Ia, Mmp1, dpp, VhaAC45, Gnptab, tun, lap, CG8249, CG10055, fru, Scsalpha2, tws, EndoU, Tmem214, lectin-22C, Su(dx), N, Raf, CG9062, CG13220, Dora, Hex-A,
Snx27, nolo, CG33170, CG33169, pxb, stau, Spn55B, AMPKalpha, Cyp4e2, wdb, pins, TRAM, Ire1, Mrm2, Abl, cact, Mmp2, CG4278, wde, dpy, sdk, Atpalpha, snu, imd, Dp1,
CG5191, CG15236, Coq9, beta-Man, Pde11, boi, Ppa, ZnT41F, eve, CG31176, Cad96Cb, Su(var)2-HP2, Sec61beta, Sms, INPP5E, Nedd4, Smurf, Cbl, CG30105, cg, NetA, CG8677, CG32259, tin, CG46467,
RpL23, CG13531, Ugt316A1, Sfxn2, Dbx, spdi, fwe, Hsc70-3, Six4, RhoGAPp190, ex, CG14990, cno, aru, rut, CG2059, CG1677, Sb, Sam-S, CG2747, Hsp70Bb, jumu, Dhit, CG12896, Ubc6,
Reph, Exn, ced-6, Orct2, mamo, fax, rno, mri, CG5946, bru2, CG9016, ph-d, EcR, RNASEK, Klp67A, CG4452, fd102C, Ilp8, kuz, RhoGAP71E, CG7656, Synj, CG11498, Frl, CG32264
